GO term: phosphatidylinositol 3-kinase complex
Species: Homo sapiens
Database: Gene Ontology annotations
Description: A protein complex capable of phosphatidylinositol 3-kinase activity and containing subunits of any phosphatidylinositol 3-kinase (PI3K) enzyme. These complexes are divided in three classes (called I, II and III) that differ for their presence across taxonomic groups and for the type of their constituents. Catalytic subunits of phosphatidylinositol 3-kinase enzymes are present in all 3 classes; regulatory subunits of phosphatidylinositol 3-kinase enzymes are present in classes I and III; adaptor proteins have been observed in class II complexes and may be present in other classes too.
Identifier: GO:0005942
Synonyms: 1-phosphatidylinositol 3-kinase complex; phosphoinositide 3-kinase complex; PI3K complex
Parent terms: is a transferase complex, transferring phosphorus-containing groups; is a membrane protein complex; part of extrinsic component of membrane
Child terms with annotated genes: phosphatidylinositol 3-kinase complex, class III (10); phosphatidylinositol 3-kinase complex, class I (9)
Aspect: cellular component
Evidence codes: IBA biological aspect of ancestor; IEA electronic annotation; ISS sequence or structural similarity; NAS non-traceable author statement

Genes annotated directly (7):
- PIK3CA (phosphatidylinositol-4,5-bisphosphate 3-kinase catalytic subunit alpha): part of, ISS; IEA
- PIK3CB (phosphatidylinositol-4,5-bisphosphate 3-kinase catalytic subunit beta): part of, IBA
- PIK3CD (phosphatidylinositol-4,5-bisphosphate 3-kinase catalytic subunit delta): part of, NAS PMID:9113989; NAS PMID:9235916; IBA
- PIK3R1 (phosphoinositide-3-kinase regulatory subunit 1): part of, ISS
- PIK3R3 (phosphoinositide-3-kinase regulatory subunit 3): part of, IEA
- PIK3R5 (phosphoinositide-3-kinase regulatory subunit 5): part of, IBA; IEA
- PIK3R6 (phosphoinositide-3-kinase regulatory subunit 6): part of, IBA

Further genes annotated to more specific terms (12):
- ATG13 (autophagy related 13)
- ATG14 (autophagy related 14)
- BECN1 (beclin 1)
- BECN2 (beclin 2)
- NRBF2 (nuclear receptor binding factor 2)
- PIK3C3 (phosphatidylinositol 3-kinase catalytic subunit type 3)
- PIK3CG (phosphatidylinositol-4,5-bisphosphate 3-kinase catalytic subunit gamma)
- PIK3R2 (phosphoinositide-3-kinase regulatory subunit 2)
- PIK3R4 (phosphoinositide-3-kinase regulatory subunit 4)
- RB1CC1 (RB1 inducible coiled-coil 1)
- ULK1 (unc-51 like autophagy activating kinase 1)
- UVRAG (UV radiation resistance associated)
